Organism: Homo sapiens
Source: TargetScan Human 7.2
Method: predicted from conserved seed matches in 3' UTRs; 8mer sites are usually the strongest, then 7mer-m8 and 7mer-A1

Predicted targets whose best site is 7mer-a1 (56):
- ACVR1C (activin A receptor type 1C)
- ALDOA (aldolase, fructose-bisphosphate A)
- AP3B1 (adaptor related protein complex 3 subunit beta 1)
- BPIFB2 (BPI fold containing family B member 2)
- BTLA (B and T lymphocyte associated)
- C4orf46 (chromosome 4 open reading frame 46)
- CDH11 (cadherin 11)
- CDK13 (cyclin dependent kinase 13)
- CRTAP (cartilage associated protein)
- EEF2K (eukaryotic elongation factor 2 kinase)
- EIF2B3 (eukaryotic translation initiation factor 2B subunit gamma)
- ENPEP (glutamyl aminopeptidase)
- ESS2 (ess-2 spliceosome associated protein)
- FAM78A (family with sequence similarity 78 member A)
- GOSR1 (golgi SNAP receptor complex member 1)
- GPR75 (G protein-coupled receptor 75)
- HCFC2 (host cell factor C2)
- HIC2 (HIC ZBTB transcriptional repressor 2)
- HPCAL4 (hippocalcin like 4)
- ITGB3BP (integrin subunit beta 3 binding protein)
- KDELR1 (KDEL endoplasmic reticulum protein retention receptor 1)
- KLF12 (KLF transcription factor 12)
- LARP4B (La ribonucleoprotein 4B)
- MAP3K2 (mitogen-activated protein kinase kinase kinase 2)
- MED21 (mediator complex subunit 21)
- METTL8 (methyltransferase 8, tRNA N3-cytidine)
- MLLT3 (MLLT3 super elongation complex subunit)
- MOSPD1 (motile sperm domain containing 1)
- MPLKIP (M-phase specific PLK1 interacting protein)
- MYO1D (myosin ID)
- NABP1 (nucleic acid binding protein 1)
- NPFFR1 (neuropeptide FF receptor 1)
- OGFOD1 (2-oxoglutarate and iron dependent oxygenase domain containing 1)
- PDCD7 (programmed cell death 7)
- PGF (placental growth factor)
- PPP1R3A (protein phosphatase 1 regulatory subunit 3A)
- PRKACA (protein kinase cAMP-activated catalytic subunit alpha)
- PRKD1 (protein kinase D1)
- PSMB2 (proteasome 20S subunit beta 2)
- PSMB5 (proteasome 20S subunit beta 5)
- RPE (ribulose-5-phosphate-3-epimerase)
- RRAGD (Ras related GTP binding D)
- RSRC2 (arginine and serine rich coiled-coil 2)
- RYBP (RING1 and YY1 binding protein)
- SCRT1 (scratch family transcriptional repressor 1)
- SECISBP2L (SECIS binding protein 2 like)
- SEPTIN7 (septin 7)
- SETD9 (SET domain containing 9)
- SIK2 (salt inducible kinase 2)
- SLC8A1 (solute carrier family 8 member A1)
- SRSF10 (serine and arginine rich splicing factor 10)
- TSPAN6 (tetraspanin 6)
- VAPA (VAMP associated protein A)
- ZBTB10 (zinc finger and BTB domain containing 10)
- ZBTB8B (zinc finger and BTB domain containing 8B)
- ZNF641 (zinc finger protein 641)

Predicted targets whose best site is 7mer-m8 (124):
BCL2L2 EIF4EBP2 PGR ISL1 SPTSSA SH3BP5 KLF7 TRIM67 RLIM MAPK10 HNRNPR HOXB6 PRPF38B MUC19 MAT2B NRXN1 MRFAP1 DCX SLC37A2 FITM2 MEF2D GABRB1 GAN FMN1 FANCA
DCAF10 RCC2 DOK6 RAD9B ONECUT2 CLOCK PLEKHO1 CORO2B EFNB1 MED9 EVI5 CRIM1 NCBP3 ATP1B1 RAB3C DCLRE1B DDI2 TSPAN14 SLC45A3 DYNLT5 ARPC5L NIPA2 TFDP2 FZD3 SRCAP
KMT5A SEPHS1 WDR13 CNIH4 ILF2 RGS7BP FAM107B PIAS4 ZDHHC8 PYGO2 EIF3J TP53INP2 MLX SLC25A44 CTDSPL2 ERBB4 GALNT1 FAM131B RPS9 WAPL EBF4 RETREG3 KCNK5 IRF1 ESR1
ADCY3 GPR37L1 LCOR AHSG PLPP3 EPOR NAALADL1 HIF1AN ARHGEF2 STRN3 F13A1 WWC1 WT1 LSAMP KDM2B DCUN1D3 TRIM13 ZNF592 CRKL RBM12 CRYBG1 MAOB ZDHHC2 NEMP1 ITPKB
LINC02312 SUN2 POLR3H FBLIM1 AHSA2P STARD7 METTL24 ROCK1 TPR RASA1 IL17RD CRNKL1 NAA50 SORCS1 NR4A3 FAM168A RAB11B FBXO28 VAV2 MAX KAT7 FMR1 PPP6C GSPT1

Predicted targets whose best site is 8mer (109):
- ZMPSTE24 (zinc metallopeptidase STE24)
- CNNM2 (cyclin and CBS domain divalent metal cation transport mediator 2)
- KDM4C (lysine demethylase 4C)
- HELLS (helicase, lymphoid specific)
- MKRN2 (makorin ring finger protein 2)
- ZNF500 (zinc finger protein 500)
- CAMKK2 (calcium/calmodulin dependent protein kinase kinase 2)
- CNOT7 (CCR4-NOT transcription complex subunit 7)
- CCR3 (C-C motif chemokine receptor 3)
- ZBTB40 (zinc finger and BTB domain containing 40)
- SPATA2 (spermatogenesis associated 2)
- ZNF654 (zinc finger protein 654)
- NXPH2 (neurexophilin 2)
- SMARCA2 (SWI/SNF related BAF chromatin remodeling complex subunit ATPase 2)
- SP1 (Sp1 transcription factor)
- GDE1 (glycerophosphodiester phosphodiesterase 1)
- PGM3 (phosphoglucomutase 3)
- UBE3B (ubiquitin protein ligase E3B)
- FAT3 (FAT atypical cadherin 3)
- ARGLU1 (arginine and glutamate rich 1)
- PTPRB (protein tyrosine phosphatase receptor type B)
- ZEB2 (zinc finger E-box binding homeobox 2)
- KDSR (3-ketodihydrosphingosine reductase)
- NCAPD3 (non-SMC condensin II complex subunit D3)
- PRDM10 (PR/SET domain 10)
- ZKSCAN8 (zinc finger with KRAB and SCAN domains 8)
- TACO1 (translational activator of cytochrome c oxidase I)
- ARHGAP18 (Rho GTPase activating protein 18)
- MFAP3 (microfibril associated protein 3)
- STN1 (STN1 subunit of CST complex)
- PRKAA2 (protein kinase AMP-activated catalytic subunit alpha 2)
- NETO2 (neuropilin and tolloid like 2)
- BAG2 (BAG cochaperone 2)
- NAA40 (N-alpha-acetyltransferase 40, NatD catalytic subunit)
- PLEKHA8 (pleckstrin homology domain containing A8)
- ELFN2 (extracellular leucine rich repeat and fibronectin type III domain containing 2)
- SNIP1 (Smad nuclear interacting protein 1)
- RPRM (reprimo, TP53 dependent G2 arrest mediator homolog)
- NFYB (nuclear transcription factor Y subunit beta)
- ZNF317 (zinc finger protein 317)
- TLCD5 (TLC domain containing 5)
- POU2F3 (POU class 2 homeobox 3)
- SREK1IP1 (SREK1 interacting protein 1)
- KLHDC10 (kelch domain containing 10)
- GJA5 (gap junction protein alpha 5)
- GUCY1A2 (guanylate cyclase 1 soluble subunit alpha 2)
- HAND1 (heart and neural crest derivatives expressed 1)
- SUCNR1 (succinate receptor 1)
- MAPKAPK2 (MAPK activated protein kinase 2)
- MED6 (mediator complex subunit 6)
- KAZALD1 (Kazal type serine peptidase inhibitor domain 1)
- SELENOK (selenoprotein K)
- OSBPL3 (oxysterol binding protein like 3)
- PAQR8 (progestin and adipoQ receptor family member 8)
- MTCL3 (MTCL family member 3)
- ALPK3 (alpha kinase 3)
- EYA3 (EYA transcriptional coactivator and phosphatase 3)
- APTX (aprataxin)
- OTUD7B (OTU deubiquitinase 7B)
- EIF5A2 (eukaryotic translation initiation factor 5A2)
- SGMS2 (sphingomyelin synthase 2)
- TRIM5 (tripartite motif containing 5)
- ERI2 (ERI1 exoribonuclease family member 2)
- ZNF621 (zinc finger protein 621)
- KLHL15 (kelch like family member 15)
- KLHL28 (kelch like family member 28)
- CCNF (cyclin F)
- NUCKS1 (nuclear casein kinase and cyclin dependent kinase substrate 1)
- CPZ (carboxypeptidase Z)
- OPN1MW (opsin 1, medium wave sensitive)
- CALU (calumenin)
- CERS5 (ceramide synthase 5)
- ZRANB1 (zinc finger RANBP2-type containing 1)
- PCNX1 (pecanex 1)
- PSD3 (pleckstrin and Sec7 domain containing 3)
- MTMR4 (myotubularin related protein 4)
- CHFR (checkpoint with forkhead and ring finger domains)
- EEF1B2 (eukaryotic translation elongation factor 1 beta 2)
- STIM2 (stromal interaction molecule 2)
- HOXD8 (homeobox D8)
- GLYR1 (glyoxylate reductase 1 homolog)
- BSN (bassoon presynaptic cytomatrix protein)
- OPN1MW2 (opsin 1, medium wave sensitive 2)
- NPAS4 (neuronal PAS domain protein 4)
- TMEM59 (transmembrane protein 59)
- CASP7 (caspase 7)
- GSTO2 (glutathione S-transferase omega 2)
- ZNF532 (zinc finger protein 532)
- HOXD12 (homeobox D12)
- NAA25 (N-alpha-acetyltransferase 25, NatB auxiliary subunit)
- CISD2 (CDGSH iron sulfur domain 2)
- ARHGEF37 (Rho guanine nucleotide exchange factor 37)
- POU5F1 (POU class 5 homeobox 1)
- MON2 (MON2 regulator of endosome-to-Golgi trafficking)
- DAAM1 (dishevelled associated activator of morphogenesis 1)
- RNF141 (ring finger protein 141)
- CEP350 (centrosomal protein 350)
- NCKAP5 (NCK associated protein 5)
- ARHGAP32 (Rho GTPase activating protein 32)
- KPNA6 (karyopherin subunit alpha 6)
- KCNJ6 (potassium inwardly rectifying channel subfamily J member 6)
- UBE2G1 (ubiquitin conjugating enzyme E2 G1)
- PTPMT1 (protein tyrosine phosphatase mitochondrial 1)
- RBFOX2 (RNA binding fox-1 homolog 2)
- GPR156 (G protein-coupled receptor 156)
- SMG1 (SMG1 nonsense mediated mRNA decay associated PI3K related kinase)
- BNC2 (basonuclin zinc finger protein 2)
- ACRV1 (acrosomal vesicle protein 1)
- FKBP1B (FKBP prolyl isomerase 1B)

microRNA family: miR-335-5p
